# Hepatitis C Virus Infection

Organism: Homo sapiens
Source: Enrichr library DisGeNET
Set type: genes associated with a disease
Resource: https://www.disgenet.org

Genes (27):
- ABCB11 (ATP binding cassette subfamily B member 11)
- CXCR3 (C-X-C motif chemokine receptor 3)
- FCGR1A (Fc gamma receptor Ia)
- GOLM1 (golgi membrane protein 1)
- GOLPH3 (golgi phosphoprotein 3)
- HAVCR2 (hepatitis A virus cellular receptor 2)
- HLA-G (major histocompatibility complex, class I, G)
- IFNA1 (interferon alpha 1)
- IFNA13 (interferon alpha 13)
- IFNG (interferon gamma)
- IFNL3 (interferon lambda 3)
- IL10 (interleukin 10)
- IL15 (interleukin 15)
- ISG15 (ISG15 ubiquitin like modifier)
- ITPA (inosine triphosphatase)
- KIR3DL1 (killer cell immunoglobulin like receptor, three Ig domains and long cytoplasmic tail 1)
- KRT20 (keratin 20)
- LGALS9 (galectin 9)
- LPL (lipoprotein lipase)
- MIR130A (microRNA 130a)
- PLAU (plasminogen activator, urokinase)
- PROM1 (prominin 1)
- SERPINA13P (serpin family A member 13, pseudogene)
- TLL1 (tolloid like 1)
- TLR3 (toll like receptor 3)
- TLR9 (toll like receptor 9)
- VDR (vitamin D receptor)
